Organism: Xenopus tropicalis
Source: Alliance of Genome Resources disease annotations
Evidence codes: IEA electronic annotation

Associated genes (1):
- pold3 (polymerase (DNA-directed), delta 3, accessory subunit): implicated via orthology, IEA based on POLD3 (Hsa)

Disease: immunodeficiency 122
A T cell, B cell, and NK cell deficiency that is characterized by early-infantile onset of recurrent viral and bacterial infections of the respiratory tract and skin and that has material basis in homozygous mutation in the POLD3 gene on chromosome 11q13.
Identifier: DOID:0061088
Synonyms: IMD122; POLD3-RELATED DISORDER
Parent terms: is a autosomal recessive disease; is a T cell, B cell, and NK cell deficiency
